cartilage disease
Xenopus tropicalis, Alliance of Genome Resources disease annotations

A connective tissue disease that is located in cartilage.

Identifier: DOID:1222
Synonyms: cartilage diseases; cartilage disorder; chondropathy
Parent terms: is a musculoskeletal system disease; is a connective tissue disease
Child terms with annotated genes: autosomal recessive cutis laxa type IC (1); Tietze's syndrome (1); osteochondrodysplasia (237)
Evidence codes: IEA electronic annotation

Associated genes (4):
- bmp4 (bone morphogenetic protein 4): implicated via orthology, IEA based on BMP4 (Hsa)
- LOC100491547 (matrix metalloproteinase-18): marker via orthology, IEA based on Mmp3 (Rno)
- LOC100489735 (matrix metalloproteinase-18): marker via orthology, IEA based on Mmp3 (Rno)
- LOC100491214 (matrix metalloproteinase-18): marker via orthology, IEA based on Mmp3 (Rno)

Further genes annotated to more specific terms (238):
rab33b, ltbp3, dynlt2b, trpv4, cdknx, cog4, donson, sox9, creb3l1, wdr35, prkar1a, ano5, lonp1, ddrgk1, rab8a, igf1, papss2, slc13a1, map3k7, trpv4l.3, sik3, ccn2, dync2i1, rab13, ltbp4,
evc, cebpb, ifitm5, LOC100494829, ift81, serpinf1, ext1, msx2, gnao1, inppl1a, LOC101734514, gnaz, rab3b, phldb1, bnip1, ift52, pop1, flna, tm7sf2, xylt1, acan, ift140, col9a1, adamtsl2, tgfb2,
pth1r, sox11, smad4, KIAA0586, LOC101733740, mmp13l, rpl10, fgf4, extl3, col1a1, ccdc134, dync2li1, matn3, nans, hhat, cep120, tyrobp, rab8b, arsh, acvr2a, dync2h1, hdac6, gata3, slc35b2, cfap410,
col9a2, LOC100494817, bgn, sparc, pde4d, gnat2, ptpn11, nsdhl, mims1, tbxas1, nppc, kif7, lrp5, rmp64, XB986811, npr2, gnai1, tgfbr1, lrrk1, tgfb1, dync2i2, mtap, mbtps2, comp, tgds,
srp54, slc35d1, fgfr1, pcnt, b3gat3, bcl2, crtap, ctsk, ufsp2, gdf5, col1a2, ccn6, acp5, tbce, gpx4, ext2, atf2, LOC101734646, chst3, ift172, golgb1, sp7, hspg2, rab3d, tapt1,
eif2ak3, gnai3, rnf146, slc39a13, mesd, lbr, spred2, mapk1, gnai2, suco, smarcad1, ddr2, prkg2, plod2, msmo1, nkx3-2, col10a1, ryr1, slc26a2, mbtps1, gnpat, sgms2, runx2, LOC105945914, col2a1,
far1, rab3a, p4hb, eri1, aff3, alpi, rpl13, b3galt6, trps1, alpl, smarcal1, eif6, mmp9.2, shox, tonsl, trpv4l.2, nek1, serpinh1, fn1, wdr19, col9a3, evc2, flnb, rab3c, gpc6,
bmp1, trip11, lmbr1, fbn1, fig4, ihh, trappc2, bpnt2, fzd2, tmem38b, KIAA0753, rpl3, ift43, shox2, slc10a7, abcc9, ppib, tent5a, fas, pex5, pes1, chst11, sec24d, bax, mitf,
ttc21b, trpv4l, lifr, fkbp10, pcyt1a, exoc6b, dym, intu, cant1, plcb3, alpi.2, pam16, ebp, sh3pxd2b, ift80, tonsl.2, sh3bp2, cbfb, cyp26b1, rab12, rab10, wnt1, kdelr2, pthlh, p3h1,
kcnj8, pisd, agps, mymk, kif22, efl1, fgfr3, sfrp4, bmpr1b, gnat1, sbds, hapln1, smpd3
